detection of chemical stimulus involved in sensory perception of sweet taste
Homo sapiens, Gene Ontology annotations

The series of events required for a sweet taste stimulus to be received and converted to a molecular signal.

Identifier: GO:0001582
Synonyms: perception of sweet taste, detection of chemical stimulus; perception of sweet taste, sensory transduction of chemical stimulus; sensory detection of chemical stimulus during perception of sweet taste; sensory detection of sweet taste; sensory transduction of chemical stimulus during perception of sweet taste; sensory transduction of sweet taste
Parent terms: is a detection of chemical stimulus involved in sensory perception of taste; part of sensory perception of sweet taste
Aspect: biological process
Evidence codes: IDA direct assay; IEA electronic annotation

Genes annotated directly (2):
- TAS1R2 (taste 1 receptor member 2): involved in, IDA PMID:16720576
- TAS1R3 (taste 1 receptor member 3): involved in, IDA PMID:16720576

Complexes and other annotated entities (1):
- TAS1R2 (taste 1 receptor member 2): involved in, IDA PMID:16720576
